Organism: Dictyostelium discoideum
Source: Gene Ontology annotations
Aspect: biological process
Evidence codes: IBA biological aspect of ancestor; ISS sequence or structural similarity

Genes annotated directly (3):
- gpsn2 (synaptic glycoprotein SC2-like protein): involved in, ISS
- DDB_G0278683 (hypothetical protein): involved in, IBA
- DDB_G0278113 (hypothetical protein): involved in, IBA

Further genes annotated to more specific terms (7):
DDB_G0270312 DDB_G0271066 DDB_G0272012 DDB_G0274669 DDB_G0277569 eloA sre1

GO term: fatty acid elongation
The elongation of a fatty acid chain by the sequential addition of two-carbon units.
Identifier: GO:0030497
Parent terms: is a fatty acid biosynthetic process
Child terms with annotated genes: fatty acid elongation, saturated fatty acid (7); fatty acid elongation, unsaturated fatty acid (7)
